CAAX-protein geranylgeranyltransferase activity
Sus scrofa, Gene Ontology annotations

Catalysis of the reaction: geranylgeranyl diphosphate + protein-cysteine = S-geranylgeranyl-protein + diphosphate. This reaction is the formation of a thioether linkage between the C-1 atom of the geranylgeranyl group and a cysteine residue fourth from the C-terminus of the protein. The protein substrates have the C-terminal sequence CA1A2X, where the terminal residue, X, is preferably leucine and A2 should not be aromatic. Known substrates include most g-subunits of heterotrimeric G proteins and Ras-related GTPases such as members of the Ras and Rac/Rho families.

Identifier: GO:0004662
Synonyms: geranylgeranyl-diphosphate:protein-cysteine geranyltransferase activity; geranylgeranyltransferase type I activity; GGTase-I activity; GGTaseI activity
Parent terms: is a protein geranylgeranyltransferase activity
Aspect: molecular function
Evidence codes: IBA biological aspect of ancestor; IEA electronic annotation

Genes annotated directly (2):
- FNTA (farnesyltransferase, CAAX box, subunit alpha): contributes to, IEA | enables, IEA
- PGGT1B (protein geranylgeranyltransferase type I subunit beta): contributes to, IBA; IEA | enables, IEA
